# olfactory receptor binding

Organism: Canis lupus familiaris
Source: Gene Ontology annotations
Aspect: molecular function
Evidence codes: IBA biological aspect of ancestor; IEA electronic annotation

Binding to an olfactory receptor.

Genes annotated directly: enables, IBA; IEA (5):
- RTP4 (receptor transporter protein 4)
- RTP3 (receptor transporter protein 3)
- RTP5 (receptor transporter protein 5 (putative))
- REEP1 (receptor accessory protein 1)
- RTP1 (receptor transporter protein 1)

Identifier: GO:0031849
Parent terms: is a G protein-coupled receptor binding
